microRNA set: mir-3059
Organism: Mus musculus
Source: miEAA, miRBase Family precursor

microRNAs (1):
mmu-mir-3059
